# DCLK2 (doublecortin like kinase 2)

Organism: Homo sapiens
Source: KEA3, BioGRID 2021 library
Content: binding partners from BioGRID

Interacting proteins (8):
APEX1, CCDC57, DCTN1, ENO1, HNRNPL, HSP90AA1, KRAS, TSC22D3
